Disease: autosomal recessive spinocerebellar ataxia 14
Species: Danio rerio
Database: Alliance of Genome Resources disease annotations
Description: An autosomal recessive cerebellar ataxia that is characterized by delayed psychomotor development, severe early-onset gait ataxia, eye movement abnormalities, cerebellar atrophy on brain imaging, and intellectual disability and that has material basis in homozygous mutation in the SPTBN2 gene on chromosome 11q13.
Identifier: DOID:0080058
Synonyms: autosomal recessive cerebellar ataxia, spectrin-associated, 1; SCAR14; SPARCA1; spinocerebellar ataxia, SPTBN2-related
Parent terms: is a autosomal recessive cerebellar ataxia
Evidence codes: IEA electronic annotation

Associated genes (1):
- sptbn2 (spectrin, beta, non-erythrocytic 2): implicated via orthology, IEA based on SPTBN2 (Hsa)
